lysosomal lumen acidification
Macaca mulatta, Gene Ontology annotations

Any process that reduces the pH of the lysosomal lumen, corresponding to an increase in hydrogen ion concentration.

Identifier: GO:0007042
Synonyms: lysosome pH reduction
Parent terms: is a vacuolar acidification
Aspect: biological process
Evidence codes: IBA biological aspect of ancestor; IEA electronic annotation

Genes annotated directly (3):
- CLN6 (CLN6 transmembrane ER protein): involved in, IBA; IEA
- ATP6V1H (ATPase H+ transporting V1 subunit H): involved in, IBA
- SNAPIN (SNAP associated protein): involved in, IEA; IBA

Genes annotated directly: involved in, IEA (10):
GRN LAMP1 ATP6AP2 LAMP2 VMA22 VMA12 TMEM9 CLN5 PPT1 CLN3
